GTP binding domain
Saccharomyces cerevisiae, YeastEnrichr library InterPro Domains 2019

Set type: genes whose proteins contain a domain or belong to a family

Genes (13):
GEP3 LSG1 MRX8 MSS1 MTG1 MTG2 NOG1 NOG2 NUG1 OLA1 RBG1 RBG2 YLF2
